Organism: Homo sapiens
Source: ChEA3 tissue library, urinary
Content: genes co-expressed with the factor in samples of this tissue

Co-expressed genes (300):
DCAF11, PDK2, CBX7, USP2, CRY2, OGDH, TRPV4, KLF9, HSD17B8, CYSTM1, CLDN10, CLYBL, IDH2, RETREG2, SIRT3, ACSS1, RAB17, MMUT, TLN2, RP5-1187M17.10, ENPP5, SAP30L, ACO2, TBC1D13, SELENBP1,
LYRM9, HDAC11, CRYL1, LDHD, EFHD1, ASS1, WWP2, ALDH8A1, ATP1A1, HMGCL, NFE2L1, CTDSP1, HNF4A, CGNL1, MSRA, MAL, EMX1, AKR1A1, VDR, ZER1, CAT, TIMP3, MPC1, NDFIP1, PHYHIPL,
PEBP1, IQSEC2, PC, CASR, ACOT12, TKFC, THRA, CYFIP2, WNK4, IMPA2, AQP1, DMTN, HIBADH, RAPGEF3, AUH, TMEM150A, HSD11B2, RNF10, PHYH, TMEM72, ZBTB4, TMT1A, HYAL1, ROGDI, QDPR,
EPHX2, SLC5A11, ALDOB, TNS1, AIF1L, HADH, TPRG1L, DAB2IP, ABHD14B, TNFSF13, ACAT1, GPRC5C, MTFR1L, SERPINA5, DNAJB2, TMEM176A, VEGFB, FOXO4, TCTA, CLTRN, ITM2B, DYNLL2, SPRYD3, FAAH, TOM1,
ALAD, CDH16, CYS1, C1orf115, TRIM8, THNSL2, AQP2, ACADS, CTSF, GALNT18, PACSIN2, ADHFE1, TP53INP2, SUSD3, NDRG2, ATP6V1B1, HPN, AOC1, ELMO3, GJB1, FOLR1, TNFSF12, KL, GATM, BCKDHA,
RAB11FIP3, ALDH6A1, SLC43A2, HSPA2, FXYD2, GBA2, CREBL2, SLC22A2, SLC25A4, ESRRB, SUCLG2, ACSS3, TOLLIP, GGT6, LMBRD1, TNS2, NDUFV1, ACBD4, RAMP3, SLC34A1, THY1, RAB11FIP5, TMEM120A, KNG1, MAOB,
TINAG, TSPAN33, SLC27A2, FBP1, SETD3, ESRRA, HLF, KCNK5, SLC16A12, OGDHL, SLC12A3, ADAMTSL2, MIOX, GOT1, PRSS8, CES2, NUCB1, FMO1, CHDH, TSPAN9, BDH2, CLPTM1, GPD1, SGK2, MLXIPL,
DAZAP2, ECHDC3, SLC25A42, NHLRC4, CYB5A, TTC38, GPR137B, PEX5, USH1C, TMEM37, CDIP1, GLYR1, NAPA, HAO2, ASB13, KCNJ1, PAH, NAXD, KLHDC2, PTH1R, BSPRY, ESPN, NELL1, MAP1LC3A, CLCNKB,
GPR108, SCRN2, C1orf210, SHMT1, NPTN, SMIM5, TMEM174, MUC15, RGN, PLPP1, EPB41L1, GNG7, ARHGAP24, IPO13, TMEM213, TMEM86A, ACAA1, PLEKHB1, RERG, RAB3IL1, PANK1, DHRS12, CA12, SLC23A1, AMFR,
GRINA, ASB9, HDHD3, SMTNL2, AGXT2, CRYM, SLC6A13, ENTPD8, COQ9, GLIS2, KHK, VIL1, ZHX3, RAB5C, BICDL1, AHCYL2, ASPDH, SARDH, ALPL, GLYAT, SMPD1, HGD, LPL, SLC22A8, PLEKHA6,
NHERF4, NHERF2, FBLN5, ALDH3A2, TYRP1, PBLD, GALM, ECH1, ZDHHC1, CXCL14, PIP4K2C, HNF1A, ACY1, HS6ST1, SELENOP, HACL2, BCL2L2, CASKIN2, LARGE2, ACY3, EDDM3A, PEPD, TMEM127, MFSD6L, NAGLU,
ATP6V1H, SLC9A3, IGFBP5, RHBDD2, AZGP1, SYPL2, PCCA, PLPPR1, SLC7A9, AP1M2, GSTA1, SCNN1G, ACSS2, HAAO, DMGDH, GHDC, SLC6A19, ATP6V1E1, UMOD, STARD10, NHERF1, COA3, AZGP1P1, C6orf136, GLYATL1

Transcription factor: TEF (TEF transcription factor, PAR bZIP family member)
